Organism: Mus musculus
Source: Enrichr library Allen Brain Atlas
Set type: genes expressed above or below the brain average in a brain structure
Resource: http://www.brain-map.org/

Up-regulated or higher (301):
Abcb6, Abhd14a, Abhd15, Abl1, ACSM2A, Acvr1c, Adamts9, Adrb1, Afap1l1, Aggf1, Akirin1, Ank3, Ankrd22, Anxa10, Anxa11, Ap4s1, Apba3, Apbb1, Arhgap32, Arnt, Atg4c, Atg9a, Atp1a1, Atp2a2, Atp2b2,
Atpaf2, Atxn2, Aurka, B3gnt7, Bcas2, Bhlhe40, Bmal1, Bmf, Brsk1, C15ORF39, C17ORF53, C17ORF59, C17ORF96, Cacnb4, Cacng2, Casz1, Cbx6, Ccdc121, Ccdc92, Ccin, CCL21, Cd34, Cdc26, Cdh12, Cdkl5,
Cdkn1b, Cer1, Chmp4c, Chrm3, Ciao2a, CLEC18B, Clrn1, Cnot7, Cntn3, Cog4, Cpne8, Crybb1, Cux2, Cyfip2, Dact2, Dcaf6, Dcbld2, Ddx19a, Ddx42, Dennd5b, Dhrs7c, Hrh2, Diaph3, Dll4, Dnajc21,
Dnase1l2, Dpp8, Dppa2, Drp2, Dusp3, Dvl2, Dync2i1, E2f8, Efna5, Elovl4, Elp2, Eya4, Fadd, Faf2, Fbxo41, Fgf1, Fhod3, Flrt1, Flt3l, Foxa3, Foxm1, Foxo3, Gale, Gask1b, Gba2,
Gca, Gipc1, Glt8d2, Gnl1, Gnl2, Golga7b, Gpa33, Gsc2, Hddc3, Hdhd5, Hdlbp, Hes5, Hhipl1, Hoxc12, Hoxc9, Hoxd12, Hoxd13, Hpgd, Hsd17b6, Il17ra, Insm2, Irgq, Itgav, Itgb3, Jdp2,
Jsrp1, Katnal1, Kcnb1, Kcnh5, Kcnq5, Kdm2a, KIAA1244, KIAA1715, Klhl28, Klk9, Krt77, Lasp1, Lnpep, LOC100129924, Lrp1, Lrrc15, Lrrc26, Ly6e, Lzic, Mad2l2, Mapk10, Mast3, Meis3, Mettl3, Mfap5,
Mical2, Mical3, Midn, Mmgt1, Mnx1, Mos, Mon1b, Mras, MRGPRX4, Mrpl48, Mrps34, Msh5, Mtpn, Mtus2, Myl2, Myl4, Mylk3, Ncf2, Nectin3, Nfix, Nherf4, Nlk, Nr4a1, Nsd1, Nt5c,
Ntn4, Oip5, Opcml, Opn1sw, Or10j5, OR13C8, Or13d1, OR1S1, Or52h1, Pak5, Pamr1, Pcdhb12, Pcdhb4, Pdss1, Pgk2, Pigw, Pir, Pitpnm2, Pitx3, Pak1, Pknox2, Pla2g2e, Pld4, Plekha4, Polr3h,
Pomgnt1, Ppm1l, Ppme1, Ppp1r37, Ppp2r2c, Prag1, Prex1, Prickle1, Prrg3, Psmg3, Ptbp1, Ptgfrn, Ptn, Ptpn2, Pygl, Qtman, R3hdm1, R3hdm2, Rab3gap2, Ralbp1, Rapgef1, Raph1, Rbsn, Rflnb, Rftn2,
Rgr, Rgs4, Rgs7, Rhobtb2, Rnf214, Rorb, Rpap3, Rpp25, Rsad1, S1pr4, Safb, Satb1, Satb2, Scarf1, Septin1, Septin8, Setd2, Sh3bp5l, Sinhcaf, Sirt6, Slc12a5, Slc9a9, Smtnl1, Snap29, Snrpd3,
Sntg1, Soat2, Spag5, Spag9, Spats2l, Spire1, Stac2, Stard8, Stk35, Stx1a, Sumo1, Sytl2, Tapt1, Tatdn2, Tbc1d30, Tchhl1, Ticam2, Tmem132d, Tmem14a, Tmem167, Tmem215, Tmem33, Tnfrsf11a, Tnrc18, Trak2,
Trim26, Trim27, Trim54, Tsen34, Tsga10ip, Tspan11, Tspan14, Tspan17, Ttll11, Txlnb, Ubxn6, Ulbp1, Unc13a, Unc45a, Vmp1, Vps26c, Wee1, Wnt10a, Wnt9a, Xab2, Yy1, Zbed3, Zbtb45, Zfand3, Zfp281,
Zpbp

Down-regulated or lower (300):
Zfp618, Ca14, Shisal1, Hopx, Mag, Lgals8, P2ry10, Gch1, Cyb561d2, Mapkap1, Slc6a9, Tshz2, Timp3, Zfp518a, Asb15, Ffar2, Rcbtb2, Htr2c, Mogat1, Zfp423, Exosc3, SERPINB1, Dbi, Tmem176a, Glra2,
Zng1, LOC730159, Sparc, Pla1a, Trmt11, Enox2, Clic6, Ubd, Pts, Lrsam1, Mlc1, Akr1d1, Sall3, Cmtm5, Cln3, Me1, Casp8ap2, Slc5a3, Sigirr, Mettl21a, Gpn3, Gfra1, Abhd5, Rinl, Rfk,
Ddx3y, Prr18, Inpp4b, Scarb1, Tanc1, Tulp4, Palb2, Lrig1, Gphn, Pld2, Klk4, Vat1l, Fzd8, Plcd1, Tspan6, Ngb, Snx22, Elmo1, Mep1b, Ythdf2, SULT1C3, Pramel13, Arhgef10, Clhc1, Foxa1,
Ncam1, Srpra, Abcg2, Cdc42bpg, Ebf3, Rbm47, Fstl1, Pgap1, Cd69, C8ORF37, Folr2, Slc25a24, Jam2, Nts, Sgpp1, Kcnh8, Adcy5, Angpt1, Arhgef40, Ddc, Arl6, Pex14, Slc8a3, Mgmt, Ldlr,
Rasgrp3, Mitf, Ttll3, S100a16, Tmub1, Nrg4, Fgfr1, Bmp5, Os9, Lypd3, Mvk, A2m, Stk32a, Igf2, Eml6, Slc6a11, Lhfpl3, Pcdhb1, Scand1, Gmps, Ywhaq, Hdac10, Kctd9, Chst2, Fcgrt,
Irf7, Rbm4, Zcchc12, Pcsk6, Cd200r1, Tmem171, Elmo3, Baiap3, Elof1, N4bp2, Sdc4, Abcg8, Cmtm8, Kdelr2, Edem1, Prdx6, Phactr2, Rsu1, Qki, Mylk, Entrep1, C19ORF24, Aqp4, Glud1, Btbd16,
Slc13a3, Ankrd29, Adamts16, Serpinf1, Pkia, Rec8, Alkbh3, Maob, Pard6g, Tekt1, Prr5l, Nfyc, Slc34a1, C1ql2, Radil, Dcn, Cachd1, Dcaf10, Cdkn2c, Accs, Gpr62, Rps12, Gatm, Dnajc19, Pacrgl,
Thsd7b, Ddx3x, Plac8, Carhsp1, Rftn1, Dnase2a, Gal, Glo1, Vps4a, Mog, Vim, Axin1, Atf3, Get1, Ldoc1, TAS2R7, Peg10, Entpd2, Wscd1, Igdcc4, B3gnt8, Slamf7, Atg7, Atp11a, Nr2e3,
Mageb1, Amigo2, Tppp3, Npc1, Dpysl3, Mtss1, Hs6st2, Cd300lg, Lhx5, Stx18, Tube1, Slc6a4, Gltp, Tacr3, P2ry14, Npr1, Sla, Sms, Suv39h2, Fa2h, Sema6d, Eddm3b, Col5a2, Bcs1l, Cd44,
Ndrg1, Smoc1, Ca2, Necab2, Hmga1, Galnt1, Slc45a2, Amdhd2, Gfap, Calb2, Grb10, Ikzf1, Cldnd2, Isoc1, Mycbpap, Fastkd2, C21ORF62, Pbx3, Il17rb, Ppih, Masp2, Cst7, Nit2, Ccdc106, Fads1,
Macrod1, Jkamp, Slc17a6, Arrdc3, Txnip, Mospd1, Tnk1, Abhd4, Gemin4, Vit, Pold2, Aarsd1, Slc22a2, Klhl25, Tcea3, Cyp2e1, Gpr171, Fbxl21, Zbtb20, Slc39a12, Timcc, Galr1, Fignl1, Tmem63a, Cnn3,
Exosc1, Bpifa1, Dlk1, Glb1l3, Hoxb13, Cdk18, Cmbl, Gpr37, Aqp7, Mmp9, Cxcl10, Plk3, Rtel1, C16ORF62, Gfus, Snx20, Adam28, Art4, Sox11, Myc, Il17rc, Sebox, Ret, Amy2b, Maged2

Set: Primary somatosensory area, trunk, layer 5
